thin retina inner nuclear layer
Mus musculus, Mouse Genome Informatics, Mammalian Phenotype annotations of single-gene genotypes

reduced thickness of the retinal layer that contains the cell bodies of bipolar, horizontal, and amacrine cells

Identifier: MP:0008511
Synonyms: decreased retina inner nuclear layer thickness; decreased retinal INL thickness; decreased retinal inner nuclear layer thickness; reduced retina inner nuclear layer thickness; reduced retinal inner nuclear layer thickness; thin retinal inner nuclear layer
Parent terms: is a abnormal retina inner nuclear layer thickness

Genes whose perturbation gives this phenotype (43):
- Apoe (apolipoprotein E): Apoe<tm1Unc>/Apoe<tm1Unc> PMID:11431458
- Asrgl1 (asparaginase like 1): Asrgl1<em1Xjz>/Asrgl1<em1Xjz> PMID:35118070
- Atoh7 (atonal bHLH transcription factor 7): Atoh7<tm1Gla>/Atoh7<tm1Gla> PMID:11493566; Atoh7<tm1Gla>/Atoh7<tm1Gla> PMID:15980246
- Barhl2 (BarH like homeobox 2): Barhl2<tm1Gan>/Barhl2<tm1Gan> PMID:19339595
- Bhlhe22 (basic helix-loop-helix family, member e22): Bhlhe22<tm1Gan>/Bhlhe22<tm1Gan> PMID:17092954
- Bmp4 (bone morphogenetic protein 4): Bmp4<tm1Blh>/Bmp4<+> PMID:11722794
- C3ar1 (complement component 3a receptor 1): C3ar1<tm1Cge>/C3ar1<tm1Cge> PMID:23074214
- Clcn7 (chloride channel, voltage-sensitive 7): Clcn7<tm1.1Lex>/Clcn7<tm1.1Lex> PMID:20448277
- Fkrp (fukutin related protein): Fkrp<tm1Itl>/Fkrp<tm1Itl> PMID:20675713; Fkrp<tvrm53>/Fkrp<tvrm53> PMID:28859131
- Fscn2 (fascin actin-bundling protein 2): Fscn2<tm1Sykk>/Fscn2<tm1Sykk> PMID:16043865; Fscn2<tm1Sykk>/Fscn2<+> PMID:16043865; Fscn2<tm2Sykk>/Fscn2<tm2Sykk> PMID:16043865; 1 more
- Gnat1 (G protein subunit alpha transducin 1): Gnat1<tm1Clma>/Gnat1<tm1Clma> PMID:11095744
- Hkdc1 (hexokinase domain containing 1): Hkdc1<em1Xjz>/Hkdc1<em1Xjz> PMID:30085091; Hkdc1<em2Xjz>/Hkdc1<em2Xjz> PMID:30085091; Hkdc1<em1Xjz>/Hkdc1<em2Xjz> PMID:30085091
- hug (hugger): hug/hug PMID:9166582
- Krd (kidney and retinal defects): Krd/Krd<+> PMID:7835879
- Lama1 (laminin, alpha 1): Lama1<nmf223>/Lama1<nmf223> PMID:20048158
- Large1 (LARGE xylosyl- and glucuronyltransferase 1): Large1<vls>/Large1<vls> PMID:16111892
- Lgr4 (leucine-rich repeat-containing G protein-coupled receptor 4): Lgr4<Gt(LST020)Byg>/Lgr4<Gt(LST020)Byg> PMID:18424556
- Lhfpl2 (lipoma HMGIC fusion partner-like 2): Lhfpl2<vgim>/Lhfpl2<vgim>
- Lrit3 (leucine-rich repeat, immunoglobulin-like and transmembrane domains 3): Lrit3<tm1Lex>/Lrit3<tm1Lex> PMID:24598786
- Mab21l1 (mab-21-like 1): Mab21l1<tm1Nao>/Mab21l1<tm1Nao> PMID:12642482
- Mcoln1 (mucolipin 1): Mcoln1<tm1Sasl>/Mcoln1<tm1Sasl> PMID:17924347
- Ncam1 (neural cell adhesion molecule 1): Ncam1<tm1Cgn>/Ncam1<tm1Cgn> PMID:27103522
- Nmnat1 (nicotinamide nucleotide adenylyltransferase 1): Nmnat1<imh>/Nmnat1<imh> PMID:27207593
- Nphp4 (nephronophthisis 4 (juvenile) homolog (human)): Nphp4<nmf192>/Nphp4<nmf192> PMID:21078623
- Nr2e1 (nuclear receptor subfamily 2, group E, member 1): Nr2e1<frc>/Nr2e1<frc> PMID:11997145; Nr2e1<frc>/Nr2e1<frc> PMID:22290436
- Otx2 (orthodenticle homeobox 2): Otx2<tm12.1Asim>/Otx2<tm12.1Asim> PMID:24234651; Otx2<tm12.1Asim>/Otx2<+> PMID:24234651; Otx2<tm11Asim>/Otx2<+> PMID:24234651
- Pfdn5 (prefoldin 5): Pfdn5<nmf5a>/Pfdn5<nmf5a> PMID:20956523
- Pomgnt1 (protein O-linked mannose beta 1,2-N-acetylglucosaminyltransferase): Pomgnt1<Gt(OST179231)Lex>/Pomgnt1<Gt(OST179231)Lex> PMID:16458488
- Pou4f2 (POU domain, class 4, transcription factor 2): Pou4f2<tm1Nat>/Pou4f2<tm1Nat> PMID:8632990
- Ppt1 (palmitoyl-protein thioesterase 1): Ppt1<tm1Hof>/Ppt1<tm1Hof> PMID:31578378
- Prdm13 (PR domain containing 13): Prdm13<tm1.2Tfur>/Prdm13<tm1.2Tfur> PMID:25995483
- Prom1 (prominin 1): Prom1<tm1.1(DTA)Toko>/Prom1<tm1.1(DTA)Toko> PMID:25414197
- Rho (rhodopsin): Rho<Tvrm144>/Rho<+> PMID:22183357; Rho<Tvrm144>/Rho<Tvrm144> PMID:22183357
- Rorb (RAR-related orphan receptor beta): Rorb<tm1.1Df>/Rorb<tm1.1Df> PMID:23652001
- Rpl24 (ribosomal protein L24): Rpl24<Bst>/Rpl24<+> PMID:9331275
- Saxo6 (stabilizer of axonemal microtubules 6): Mdm1<m1J>/Mdm1<m1J> PMID:18805803
- Sema4a (sema domain, immunoglobulin domain (Ig), transmembrane domain (TM) and short cytoplasmic domain, (semaphorin) 4A): Sema4a<Gt(OST393408)Lex>/Sema4a<Gt(OST393408)Lex> PMID:15277503
- Sirt6 (sirtuin 6): Sirt6<tm1Fwa>/Sirt6<tm1Fwa> PMID:28448551
- Sod1 (superoxide dismutase 1, soluble): Sod1<tm1Leb>/Sod1<tm1Leb> PMID:18372426
- Sod2 (superoxide dismutase 2, mitochondrial): Sod2<tm1Cje>/Sod2<tm1Cje> PMID:11527927
- Syne2 (spectrin repeat containing, nuclear envelope 2): Syne2<cpfl8>/Syne2<cpfl8> PMID:26066746
- Taco1 (translational activator of mitochondrially encoded cytochrome c oxidase I): Taco1<m1Anu>/Taco1<m1Anu> PMID:27319982
- Trim2 (tripartite motif-containing 2): Trim2<Gt(IRESBetageo)11Pgr>/Trim2<Gt(IRESBetageo)11Pgr> PMID:18687884
